Organism: Homo sapiens
Source: GenCC gene-disease validity submissions

Genes (1):
- LAMB2 (laminin subunit beta 2): strong (autosomal recessive, Labcorp Genetics (formerly Invitae)) PMID:15367484 PMID:17371932; strong (autosomal recessive, G2P); strong (autosomal recessive, PanelApp Australia) PMID:14136829 PMID:15372515

Disease: LAMB2-related infantile-onset nephrotic syndrome
Identifier: MONDO:0013621
